GO term: succinate metabolic process
Species: Pseudomonas aeruginosa PAO1
Database: Gene Ontology annotations
Description: The chemical reactions and pathways involving succinate, also known as butanedioate or ethane dicarboxylate, the dianion of succinic acid. Succinate is an important intermediate in metabolism and a component of the TCA cycle.
Identifier: GO:0006105
Synonyms: succinate metabolism
Parent terms: is a dicarboxylic acid metabolic process
Aspect: biological process
Evidence codes: IBA biological aspect of ancestor

Genes annotated directly (1):
- PA0760 (hypothetical protein): involved in, IBA
